phosphoric diester hydrolase activity
Sus scrofa, Gene Ontology annotations

Catalysis of the hydrolysis of a phosphodiester to give a phosphomonoester and a free hydroxyl group.

Identifier: GO:0008081
Parent terms: is a phosphoric ester hydrolase activity
Child terms with annotated genes: cyclic-nucleotide phosphodiesterase activity (27); phosphodiesterase I activity (4); C-type glycerophospholipase activity (21); D-type glycerophospholipase activity (6); sphingomyelin phosphodiesterase activity (8); glycerophosphodiester phosphodiesterase activity (10); protein adenylylhydrolase activity (1); glycerophosphocholine phosphodiesterase activity (2); glycerophosphocholine cholinephosphodiesterase activity (1); alkylglycerophosphoethanolamine phosphodiesterase activity (1); glycerophosphoinositol inositolphosphodiesterase activity (1); glycerophosphoinositol glycerophosphodiesterase activity (1); tyrosyl-DNA phosphodiesterase activity (1); phosphodiesterase activity, acting on 3'-phosphoglycolate-terminated DNA strands (1)
Aspect: molecular function
Evidence codes: IBA biological aspect of ancestor; IEA electronic annotation; ISS sequence or structural similarity

Genes annotated directly (3):
- APEX1 (apurinic/apyrimidinic endodeoxyribonuclease 1): enables, IBA; IEA
- ENPP6 (ectonucleotide pyrophosphatase/phosphodiesterase 6): enables, ISS; IEA
- SMPDL3A (sphingomyelin phosphodiesterase acid like 3A): enables, IBA; IEA

Genes annotated directly: enables, IEA (51):
- PDE7B (phosphodiesterase 7B)
- PLCB1 (phospholipase C beta 1)
- PDE6B (phosphodiesterase 6B)
- PDE4D (phosphodiesterase 4D)
- SMPD2 (sphingomyelin phosphodiesterase 2)
- PLCB3 (phospholipase C beta 3)
- GPCPD1 (glycerophosphocholine phosphodiesterase 1)
- PLCD3 (phospholipase C delta 3)
- PLCG2 (phospholipase C gamma 2)
- PDE3A (phosphodiesterase 3A)
- PLCD4 (phospholipase C delta 4)
- PDE8A (phosphodiesterase 8A)
- PDE2A (phosphodiesterase 2A)
- PDE9A (phosphodiesterase 9A)
- GDPD2 (glycerophosphodiester phosphodiesterase domain containing 2)
- PDE3B (phosphodiesterase 3B)
- PDE1A (phosphodiesterase 1A)
- PDE7A (phosphodiesterase 7A)
- A0A8W4FFL2
- PDE6C (phosphodiesterase 6C)
- PDE1B (phosphodiesterase 1B)
- SMPDL3B (sphingomyelin phosphodiesterase acid like 3B)
- PDE10A (phosphodiesterase 10A)
- GDPD5 (glycerophosphodiester phosphodiesterase domain containing 5)
- MPPE1 (metallophosphoesterase 1)
- A0A8W4FKD8
- PDE4A (phosphodiesterase 4A)
- PDE8B (phosphodiesterase 8B)
- PLCD1 (phospholipase C delta 1)
- PLCH1 (phospholipase C eta 1)
- PLCL1 (phospholipase C like 1 (inactive))
- PLCB2 (phospholipase C beta 2)
- SMPD3 (sphingomyelin phosphodiesterase 3)
- A0A8W4FE58
- PLCB4 (phospholipase C beta 4)
- PDE4C (phosphodiesterase 4C)
- PLCZ1 (phospholipase C zeta 1)
- PLCG1 (phospholipase C gamma 1)
- TDP1 (tyrosyl-DNA phosphodiesterase 1)
- PDE5A (phosphodiesterase 5A)
- PDE6A (phosphodiesterase 6A)
- PLCE1 (phospholipase C epsilon 1)
- PDE1C (phosphodiesterase 1C)
- ENPP7 (ectonucleotide pyrophosphatase/phosphodiesterase 7)
- PLCL2 (phospholipase C like 2)
- PDE4B (phosphodiesterase 4B)
- PLCH2 (phospholipase C eta 2)
- SMPD5 (sphingomyelin phosphodiesterase 5)
- GDE1 (glycerophosphodiester phosphodiesterase 1)
- PDE11A (phosphodiesterase 11A)
- PLCZ

Genes annotated directly: enables, IEA; IBA (6):
GDPD1 LOC110258926 PLCXD3 GDPD3 A0A8W4FLB4 PLCXD2

Genes annotated directly: enables, IBA (12):
- A0A5G2QJ65
- A0A5G2QRS4
- A0A5G2QVR3
- A0A5G2R5Q3
- A0A5G2R788
- A0A5G2RD02
- A0A8W4F6J9
- A0A8W4FAP3
- A0A8W4FDG2
- A0A8W4FHZ5
- A0A8W4FNM0
- APEX2 (apurinic/apyrimidinic endodeoxyribonuclease 2)

Further genes annotated to more specific terms (22):
PLD6, MPPED1, SMPD1, FICD, TDP2, PDE6H, SGMS1, PDE6G, FAN1, ADPRM, ENPP1, NAPEPLD, CNP, ENPP2, PLD1, CCR1, MPPED2, SMPD4, CDT1, PLD2, ENPP3, GPLD1
